microRNA set: Impg2
Species: Mus musculus
Database: miEAA, miRTarBase mature

microRNAs (6):
- mmu-miR-1930-5p
- mmu-miR-199a-5p
- mmu-miR-337-3p
- mmu-miR-374b-5p
- mmu-miR-5098
- mmu-miR-590-3p
